Organism: Homo sapiens
Source: miEAA, miRTarBase mature

microRNAs (2):
hsa-miR-26b-5p, hsa-miR-335-5p

microRNA set: RXFP3
